BL1820 (IRF3)
Homo sapiens, Harmonizome dataset NURSA Protein Complexes

Set type: protein complex
Association: protein-protein complex associations by identification of protein in complex recovered using IP-MS
Measurement: protein complex by immuno-precipitation followed by mass spectrometry

Genes (134):
ACTB, ACTBL2, ACTC1, ACTL6A, AHNAK, AHSA1, ALYREF, ANXA2, ARHGEF2, ARID2, BABAM1, BABAM2, BRCC3, CCT8, CLIP1, CLIP2, DDB1, DDX5, DHX9, DSG1, DSP, EEF2, EIF3L, EIF4A1, EIF4A2,
EPRS1, EXOSC10, FASN, FIP1L1, FTH1, FTL, G6PD, GAPDH, GPI, GTF2I, H2AC18, H2AC8, H2BC10, HNRNPK, HNRNPM, HNRNPU, HRNR, HSP90AA1, HSP90AB1, HSP90B1, HSPA1B, HSPA1L, HSPA5, HSPA8, HSPA9,
HSPB1, HSPD1, IGFBP3, ILF2, ILF3, IPO8, IQGAP1, IRF3, JUP, KIF20A, KPNB1, LDHA, LDHB, LMNA, MARS1, MATR3, MCM3AP, MDC1, MKI67, MYH9, NACA, NFX1, NIBAN2, NPM1, NUCLEOLIN,
NUMA1, NUP153, P4HB, PARP1, PCBP1, PCBP2, PFKM, PFKP, PGK1, PKM, PPP4C, PRKCSH, PSMB3, PSMC6, PSMD11, PSMD2, RAD51, RANBP2, RANGAP1, RAVER1, RBM39, RFC3, RGPD3, RIF1, RPL10A,
RPL11, RPL13, RPL18, RPL19, RPL21, RPL23A, RPL27, RPL3, RPL37A, RPL7, RPL7A, RPL8, RPL9, RPLP0, RPLP1, RPLP2, RPS27A, RPS8, SHMT1, SRP14, TARDBP, TBC1D17, TCP1, TKT, TOP2A,
TOP2B, TPI1, TRIM28, TUBA1B, TUBA3E, TUBB, TUBB4B, XPO1, XPOT
